Organism: Caenorhabditis elegans
Source: WormBase development annotations

Genes expressed at this stage (2):
- nhr-85 (Nuclear hormone receptor family member nhr-85): WBPaper00066094
- nhr-23 (Nuclear hormone receptor family member nhr-23): WBPaper00065319

Genes expressed at this stage: WBPaper00046933 (4):
best-13, cdh-3, ceh-2, egl-38

Life stage: L4.1 larva Ce
The second sub-stage of the L4 larva. The inner cells of the vulva have finished migrating and have formed toroids, but have not fused. vulC and vulF have divided and a narrow lumen has formed. At 20 Centigrade: 35.1 hours after hatching, 1.1 hours from the L3-to-L4 molt.
Identifier: WBls:0000684
Parent terms: is a occurrent; is a C. elegans life stage occurring during L4 larval stage; part of L4 larva Ce
